Organism: Caenorhabditis elegans
Source: WormBase development annotations

Genes expressed at this stage: WBPaper00040986 (102):
alr-1, aptf-4, attf-2, attf-4, B0310.2, C25D7.10, C50F7.5, cdc-5L, ceh-21, ceh-27, ceh-32, ceh-36, ceh-43, ceh-6, cep-1, cnd-1, cwn-1, dhhc-10, die-1, dpl-1, dsl-1, dve-1, eef-1A.1, egl-27, egl-5,
elt-1, elt-2, elt-6, elt-7, end-1, end-3, eor-1, F16B12.6, F21D5.9, F38C2.7, fkh-4, gadr-1, glp-1, his-72, hlh-1, hlh-26, hlh-3, hmg-1.2, hmg-11, hnd-1, hsp-3, irx-1, isw-1, lin-1, lin-11,
lin-13, lin-26, lin-39, lir-2, lsy-27, mab-5, madf-10, mep-1, mir-57, mml-1, moe-3, myrf-2, nfyb-1, nhr-2, nhr-25, nhr-57, nhr-68, nhr-69, nhr-79, nob-1, pal-1, pax-3, pbrm-1, pes-1, pgp-2,
pgp-3, pha-4, R144.3, rbm-26, ref-1, ref-2, saeg-2, sdc-2, sdz-28, sdz-38, sea-1, skr-8, sma-9, sup-37, swsn-7, T22C8.3, tbx-11, tbx-37, tbx-38, tbx-8, tbx-9, tlp-1, tps-2, unc-130, vab-7,
zip-9, ZK185.1

Life stage: 161 min post first-cleavage Ce
The time period encompassing the 161st minute post first cleavage at 20 Centigrade with respect to Sulston's lineage tree.
Identifier: WBls:0000272
Parent terms: is a occurrent; is a C. elegans life stage occurring during gastrulation; part of gastrulating embryo Ce
